# NUDUL1

Organism: Homo sapiens
Source: Harmonizome dataset CCLE Cell Line Gene Expression Profiles
Set type: cell line
Association: gene-cell line associations by differential expression of gene across cell lines
Measurement: gene expression by microarray

cell line derived from haematopoietic_and_lymphoid_tissue (Cancer Cell Line Encyclopedia)

High expression (740):
NIBAN3, AP3B1, SNX20, BMP3, ADAM29, AP1AR, TENT2, TIFA, HOMER1, MSH3, SCARNA2, MTX3, ADAM32, DTX1, PYHIN1, LOC100507616, ZNF41, ZCCHC9, IGLV5-45, SCARNA17, PLEKHA2, SSBP2, HTRA4, STIM2, IFNW1,
LHFPL2, MEX3C, SYK, MTMR1, POLA1, PCDHB1, GATAD2B, SMARCA5, ZNF280C, HNRNPDL, LOC100128751, CYBB, SFPQ, CCDC112, IGLV9-49, IGLV7-43, SNORA71B, DLEU2, LINC00485, SLC9A7, E2F2, TCL1A, ARSB, OR1J4, ZNF75D,
ELF1, ATP1B4, RP2, PPIA, TRAV24, IQSEC1, CAMK2D, C3orf22, H3C11, CDHR3, IGLV4-60, LINC00550, POU2F1, EIF2S3, TXLNG, HNRNPK, KRTAP11-1, OR6B1, PRPS2, CBX5, RUBCNL, TOP3B, PLCL2, CLECL1, DNAAF10,
CCDC22, NDUFB11, KIAA0040, CSMD1, TRAF3, JMY, TRAV21, FAM53C, ASMTL, ZNF169, LYRM7, TLR7, KDM1B, P2RX5, AFF3, RNGTT, SMC6, FCRL1, RITA1, STK26, PTCD3, GIMAP8, MED14, SNHG3, ZFX,
EIF4G3, RBM10, LOC100507391, H4C4, PRRC2C, IFNA8, APBB1IP, HNRNPH1, SUV39H1, ERMN, TERB1, SRRM1, IKZF2, GNRHR, HNRNPD, ATP2A3, TRA2A, CRAMP1, ZC3H4, RTF1, PRKX, LINC00293, GRM6, MTRF1, LOC100134368,
SMARCC1, LENEP, RCSD1, DNAJC5B, KLRC4, MPEG1, BTAF1, SCAMP1, NCOA5, FCRL2, NAA16, SMAD1, FCRLA, LEKR1, LINC00612, GPR18, LOC100507534, USP26, ANKLE1, CD81, SIN3A, HPRT1, LINC02880, HNRNPA3P1, AIFM1,
BRCA2, RPPH1, TPM3, SRSF6, HRK, PABIR3, PA2G4, VRK1, DNAJC9-AS1, GNL3L, KLHL15, DNASE1L3, BEST3, ABHD15, PIK3CD-AS1, MS4A6A, FOXO1, LOC646214, ANKRD17, RAPGEF1, LOC100506403, H2BC13, LOC100505549, JADE3, NCBP1,
NUSAP1, H4C13, SPATA1, C9orf40, RERE, EIF4EBP2, OR8B2, CD79B, ZNF296, CD19, RPS23, IGLV6-57, CUX2, PHF8, MEGF11, POU1F1, ZEB2, SMIM21, TECRL, LINC00427, PHF6, NSMCE1, POU4F3, PKD1L1, IFNLR1,
TAAR9, C12orf42, MYLK3, MMAB, HNRNPM, OR10J1, H2AC4, LOC100130331, PROSER1, TCL6, KRT77, PDS5B, SNORA74A, GMEB1, TMCO2, PPM1K, CACYBP, IFI16, OR1F2P, CACNG5, RIOK2, TASL, BACH2, ZNF117, OR1I1,
H4C6, OR1G1, GH1, TAAR8, SUGT1P3, CNR1, PHKA2, NLRC5, ARID1B, WAS, ZFYVE16, SMIM14, SYNCRIP, PLG, BIRC6, LOC149373, PER2, HNRNPA3, CCNF, RABGAP1L, CCDC87, TAPT1, DDX5, AFF1, MIR600HG,
IFNAR1, GEN1, CD72, MSL3, RCC2, ZBED1, SLC23A1, RASAL1, ASB16, SPMIP3, INTS6L, SPEM1, RASA2, GPX5, SRCAP, CD1C, MARS2, SLAMF6, SASH3, PFN1, PARP1, TCF3, TMOD4, RBM26-AS1, KIR2DL1,
TMEM256, HEATR9, LINC00515, SAFB2, LINC03122, PARP15, HEATR5B, PDHA1, FBRSL1, FANCB, ACKR5, D21S2088E, GSPT1, NFATC2IP, SNORA64, DHX33, IGHV3-23, GTSF1L, ALOX5, CALHM4, PTEN, NUP210L, AGXT2, LARS1, PFAS,
NOBOX, ATP4A, MIS18BP1, KRTAP9-3, ABCA6, MEPE, TOP1, TAS2R1, IL22, MUSK, SHOC2, ZNF32-AS3, RMI1, UBE2D3, TP53, POLR2D, HMG20A, DKC1, SLC25A31, SERBP1, TBR1, RNFT2, CCDC117, H2BC14, SNRNP70,
PRCD, OMG, IFNAR2, ARHGAP25, SRSF3, MAP3K1, PCDH9, LAPTM5, ARHGAP24, STRBP, LIMD1, REV1, LOC100131496, LIMD2, GAB1, THRAP3, MAEL, GPM6A, ZNF182, KLLN, HASPIN, LOC100507461, PHKG2, PSMA5, RFC3,
TEDDM1, TNRC6B, C6orf163, BANK1, ZNF611, CCDC141, LINC00852, DDX3X, CPSF6, PRDM14, CHCHD7, CD52, RBM14, MBNL3, VPS13A, LOC389906, GLCCI1, RSL1D1, CDC25A, TRAV13-1, ELF2, OR2C3, LARP1, H4C1, ATG4C,
ZSWIM3, SET, SCML2, ARHGAP4, LDHAL6A, EPCIP-AS1, CELF1, LOC100507156, ODF1, ADGRG4, VMA21, KIF2B, NSF, TIGD4, RBM12, RAG1, RFXAP, API5, HMGB1, UXT, MILR1, OSBPL11, TAGAP, FCRL5, RBM3,
NAV2-AS4, TRPV1, DENND4A, MRO, FOXR1, LOC441666, OGFOD1, MRPS18C, APLF, PIK3CD, ATP6V0A2, USP11, UCK2, LOC100505570, GJD2, STARD9, CHD4, RAP2C, SLC13A1, ANP32A-IT1, CREB1, TFDP3, UBE2G1, GAB3, C20orf203,
CLYBL, GPER1, LOC728084, MCM3AP, POLH, RBBP7, SPDYE1, GUSBP11, LOC401442, SNX25, LOC284578, CLDN19, MGC34800, FAIM, UBA1, ASB15, DDX46, TIMM17B, CAPRIN1, GABPA, IGHV1-2, UBE2E1, GGA2, NAA35, FNBP4,
ZBED4, ACOT12, MGC27345, PPP2R3B, C21orf58, TOP2B, ST7-OT4, MTM1, GPR75, PATL2, HNRNPCL1, ORC6, DTHD1, POLR1B, FCMR, IMPG1, FHL5, SPOPL, LOC51145, KLHL8, RIPPLY1, ZNF671, RELB, LSM14A, CIPC,
ACTR8, ACOD1, KIRREL3-AS3, LAMB2P1, GLRA3, MTCP1, ZNF154, NDUFC2, CHFR, SON, STAT6, P2RX3, LOC400958, SRSF9, TCOF1, GCSAM, LAMTOR2, ADARB2, RPA1, H2AC17, JCHAIN, ARGLU1-DT, CDK5RAP2, SLC22A24, SNORA68,
BAZ1A, CNKSR2, LOC146513, ADAM1A, SPO11, RBMX, LILRB2, CLEC2B, COX15, NEIL1, ARHGAP30, G3BP2, NIFK, C9orf163, GPR17, GP5, GYPE, AFF2, HPS4, LOC374443, ZRSR2, GJB4, LILRB1, PAK2, FGD4,
FGD2, H3C3, H4C2, EPC1, UIMC1, RBBP4, PDCD4, RAG2, TOP2A, RNASE6, TTC7A, LIG4, DOCK10, RPL10L, ERICH1, LOC100131655, ASB14, RPL15, PITHD1, KCNA4, OR2K2, IGLL3P, TRPC7, ZCCHC7, SCAF4,
ADAD1, LOC100652999, FAM107B, LRRC72, ENOX2, TEX10, HUWE1, YTHDF2, PRP4K, YTHDC2, KLRC3, EIF1AX, CLEC5A, CLEC4D, GRAP, SCGB3A2, NUP62, TNKS2, BLNK, CHRNE, MND1, MAP2K3, IGLV2-14, VPREB1, ARHGAP17,
H2BW2, BRAP, PXK, ATP11C, LOC283693, SYNE3, BAZ2A, SEPHS1, MMP20, LHCGR, GEMIN8, ZNF717, ZNF276, IRF2, GFRA4, SMCHD1, UBE2E2, QTRT2, NODAL, AGTPBP1, CRHR2, GABRA6, TPP2, IGLL1, METTL13,
OR1A1, LINC02078, MAX, PABIR2, INPP5B, WEE1, AKAP8, WFDC12, MIER3, KDM5A, CASK, DZIP3, SIMC1, LOC283194, FAM111B, AKAP13, MRPS14, ACTR2, TUBGCP5, SAFB, DDX42, UPF2, TENT5D, RASSF2, LOC100288637,
TRAV17, MAT2A, CDC20B, CPO, CYLD, SEC23IP, ZNF101, NAA25, SPRY3, PRKDC, IGLV1-40, CETP, NOLC1, ALOX5AP, EXOSC2, LOC283070, ARPC4, EEF1A1, GATAD2A, PHRF1, CARNMT1, TMEM131L, TDP1, EBF1, NSUN4,
TFDP1, CD69, SLC28A2, LSP1, PRKCE, CXorf38, DBIL5P2, N4BP3, NT5C1B, C3orf62, IKZF1, ARID3A, DCK, ATR, GK, SNRPA, SH3TC1, ALPI, OR5P3, SPTBN1, SMIM8, TTN, ARID1A, PPAT, PPP1R2C,
RBM25, TCP1, MASTL, LOC100505811, RIC1, RRP1B, TBC1D1, FCRL4, PAX1, DIPK2A, TTC21A, KIF11, CD1A, CST8, BCL11A, TSN, GAPT, DAZAP1, MAP3K7, FCN1, AICDA, FCER2, GARIN6, NEK9, NLRC4,
GRM5, SP140, KHSRP, DCAF1, LOC100130458, DOCK8, GCM2, CLSPN, USP9X, SETX, LINC01587, CHERP, USP7, KDM6A, KRTAP2-4, LOC100505718, SEC24B-AS1, DRC10, NUFIP2, SBNO1, UMODL1, DCAF12, TUT7, S100A7A, ABLIM2,
DCAF8, ZNF501, FAM135B, SF1, ZNF81, MED13L, RPL11, MYL4, PAICS, DGKD, SOHLH1, AEBP1, HIF3A, MAPKBP1, CFAP47

Low expression (181):
RP9P, FAHD1, GRIPAP1, NELFE, WDR45, ARHGEF10L, RAB1A, PEX10, DHCR7, MTCH1, ISCU, AGAP3, HAGH, PTS, SLC39A7, PARL, SHPRH, VPS52, HMGN3, PPP1R11, PKP4, TFE3, ZNF7, FBXO8, MSRB2,
C6orf89, FAN1, SIGMAR1, SERPINH1, PPP2CB, RNF26, CYP20A1, ANKRD19P, PIEZO1, SYNJ2BP, LEMD2, SRXN1, DPAGT1, TMEM126B, RING1, CCDC15, VPS54, PCMT1, PICALM, CBY1, SLC22A5, EXT2, ACP2, FCHO2, PYCR1,
PTMS, TMEM184B, ZMYND11, ATN1, VPS9D1, LINC00308, MEP1A, NDFIP1, SYT12, UEVLD, MAFF, CISD3, CSTB, ZMIZ1, TMEM51, VPS26B, UQCC2, ZNRF1, ACVR2B, SPSB2, KIAA1671, PXMP4, ARMCX5-GPRASP2, UNC50, FDX2,
MORN4, RGL2, COPS6, TMEM126A, THNSL1, CDIPT, YBX3, NDUFB5, SNX3, ZCCHC14, GOLGA5, HSPA1L, ECHDC2, UGGT2, PPT2, PDZD11, CPNE3, ARHGAP18, SPIN4, ZNF30, TANC1, CORO1B, CANT1, MYO7B, DHX16,
ABHD16A, FATE1, TRIM45, SDC4, KCTD3, ABCA17P, NUDT16, MRPL41, ZNF74, HSPA1B, TBC1D2B, ARHGAP21, SEMA4C, GOLGA1, ZNF252P, IGF1R, ZNF222, ODAD4, ACADS, FRG1, LOC93622, CERS6, NFKBIL1, PRPF40B, EPHX1,
DST, ABHD8, RPS6KC1, MARVELD1, PHF1, RAPH1, LRFN3, CNIH2, LYSET, MAP4K3, WDFY3, LRP11, SYS1, GNPDA1, VPS8, FYRD1, PIGT, ALG9, TRAPPC4, ARHGEF12, SLC37A3, TNFRSF1A, STK3, NOL3, COQ3,
AP2M1, ID1, MBOAT1, MAPK6, PRRT3, NCS1, DPY19L1P1, HNRNPLL, SLC36A4, FNIP2, STEAP3, GINM1, SPRY2, GIPC1, TBC1D16, CHMP2A, ABI2, P3H4, SELENOW, DDAH2, CEP70, CYFIP1, DLG5, CA4, PFN2,
PAEP, MID1IP1, CD59, SHTN1, SPNS1, GLMP
